# Granulocyte, Lung

Organism: Homo sapiens
Source: CellMarker 2.0
Tissue: Lung
Condition: normal

Marker genes (2):
- Ly6C: experiment (PMID 33033147)
- Ly6G: experiment (PMID 33033147)

Cell Ontology: CL:0000094
Papers: The mononuclear phagocyte system contributes to fibrosis in post-transplant obliterans bronchiolitis. The European respiratory journal 2020 (PMID 33033147)
